Disease: common bile duct disease
Species: Drosophila melanogaster
Database: Alliance of Genome Resources disease annotations
Description: A bile duct disease that is located in the common bile duct.
Identifier: DOID:4137
Synonyms: common bile duct diseases; common bile duct disorder
Parent terms: is a bile duct disease
Child terms with annotated genes: common bile duct neoplasm (6)
Evidence codes: IEA electronic annotation

Associated genes (3):
- GC2 (Glutamate Carrier 2): implicated via orthology, IEA based on AGC1 (Sce)
- aralar1 (aralar1): implicated via orthology, IEA based on AGC1 (Sce)
- GC1 (Glutamate Carrier 1): implicated via orthology, IEA based on AGC1 (Sce)

Further genes annotated to more specific terms (6):
CG31115, Hml, Mtap, Muc11A, Muc12Ea, sn
